Organism: Xenopus tropicalis
Source: Gene Ontology annotations
Aspect: biological process
Evidence codes: ISS sequence or structural similarity

Genes annotated directly (1):
- flrt3 (fibronectin leucine rich transmembrane protein 3): acts upstream of or within, ISS

GO term: proepicardium cell migration involved in pericardium morphogenesis
The coordinated movement of a mesenchymal proepicardial cell to the surface of the developing heart.
Identifier: GO:0003345
Parent terms: is a cell migration involved in heart development; part of pericardium morphogenesis
